Relations of Homo sapiens SLC6A12 in curated interaction databases, through Pathway Commons

SLC6A12 interacts with CD79A (IntAct/BioGRID) [PMID 32296183]; ERBIN (BioGRID) [PMID 15123239]; LIN7A (HPRD) [PMID 10228153]; REL (IntAct/BioGRID) [PMID 25416956]; SCRIB (IntAct) [PMID 21525870, 24550280].